Gene set: PMC5679442 F1
Species: Homo sapiens
Database: Enrichr library PFOCR Pathways 2023
Study: PMC5679442
Set type: genes read from a pathway figure of a published paper
Resource: https://pfocr.wikipathways.org/

Genes (9):
IGF1, BMP7, FGF7, BMP4, HGF, GHR, ESR1, SHH, WNT2
